# Tumor Necrosis Factor-alpha

Organism: Homo sapiens
Source: Harmonizome dataset dbGAP Gene-Trait Associations
Set type: trait
Association: gene-trait associations curated from genetic association studies
Measurement: genetic association by data aggregation from genome-wide association and other genetic association studies

Tumor necrosis factor (TNF, cachexin or cachectin formerly known as tumor necrosis factor-alpha or TNF-α) is a cytokine involved in systemic inflammation and is a member of a group of cytokines that stimulate the acute phase reaction. It is produced chiefly by activated macrophages, although it can be produced by other cell types as well. (Experimental Factor Ontology, EFO_0003271)

Genes (13):
ABO TMEM117 NAPG PPA1 WDR70 GLRB MED12L IKZF2 SPON1 AHCYL2 EMC7 AVEN CHRM5
